Compounds and their targets, DGIdb
Organism: Homo sapiens
Each line gives the genes, then the name.

NR3C1 (TTD) -> 870086 (topical, atopic dermatitis), GlaxoSmithKline
NR3C1 (TTD) -> IBI-20089
NR3C1 (TTD) -> NCX-1015
NR3C1 (TTD); PGR (TTD); JUP (TTD) -> BAY 86-5044
NR3C1 (TdgClinicalTrial) -> KB3305
NR3C1 (TdgClinicalTrial) -> HE3286
NR3C1 (TdgClinicalTrial) -> PMI-001
NR3C1 (TdgClinicalTrial); SERPINA6 (TEND, TTD) -> PARAMETHASONE
NR3C1 (agonist, modulator; ChEMBL, GuideToPharmacology) -> FOSDAGROCORAT
NR3C1 (agonist, modulator; ChEMBL, GuideToPharmacology) -> VELSECORAT
NR3C1 (agonist, modulator; ChEMBL, GuideToPharmacology) -> DAGROCORAT
NR3C1 (agonist, modulator; ChEMBL, GuideToPharmacology); TNF (binder; ChEMBL) -> ABBV-3373
NR3C1 (agonist; ChEMBL) -> PREDNISOLONE SODIUM PHOSPHATE
NR3C1 (agonist; ChEMBL) -> FLUOROMETHOLONE ACETATE
NR3C1 (agonist; ChEMBL) -> PREDNISOLONE TEBUTATE
NR3C1 (agonist; ChEMBL) -> HYDROCORTAMATE HYDROCHLORIDE
NR3C1 (agonist; ChEMBL) -> TRIAMCINOLONE HEXACETONIDE
NR3C1 (agonist; ChEMBL) -> BETAMETHASONE ACETATE
NR3C1 (agonist; ChEMBL) -> CORTIVAZOL
NR3C1 (agonist; ChEMBL) -> HYDROCORTISONE CYPIONATE
NR3C1 (agonist; ChEMBL); AR (DTC) -> METHYLPREDNISOLONE SODIUM SUCCINATE
NR3C1 (agonist; ChEMBL); AR (DTC) -> HYDROCORTISONE SODIUM PHOSPHATE
NR3C1 (agonist; ChEMBL); AR (DTC) -> FLUPREDNISOLONE
NR3C1 (agonist; ChEMBL); AR (DTC) -> TRIAMCINOLONE DIACETATE
NR3C1 (agonist; ChEMBL); AR (DTC) -> PARAMETHASONE ACETATE
NR3C1 (agonist; ChEMBL); AR (DTC) -> HYDROCORTISONE PROBUTATE
NR3C1 (agonist; ChEMBL); AR (DTC) -> BETAMETHASONE SODIUM PHOSPHATE
NR3C1 (agonist; ChEMBL); CYP3A7 (PharmGKB) -> CORTISONE ACETATE
NR3C1 (agonist; ChEMBL); NFE2L2 (DTC) -> HYDROCORTISONE ACETATE
NR3C1 (agonist; ChEMBL); NFE2L2 (DTC); AR (DTC) -> HALCINONIDE
NR3C1 (agonist; ChEMBL); NFE2L2 (DTC); AR (DTC) -> HYDROCORTISONE SODIUM SUCCINATE
NR3C1 (agonist; ChEMBL); PRL (NCI) -> DEXAMETHASONE ACETATE
NR3C1 (agonist; ChEMBL, GuideToPharmacology, TEND, TdgClinicalTrial); AR (DTC); NPSR1 (DTC) -> DIFLUPREDNATE
NR3C1 (agonist; ChEMBL, GuideToPharmacology, TTD) -> MAPRACORAT
NR3C1 (agonist; ChEMBL, GuideToPharmacology, TTD, TdgClinicalTrial); PLA2G4A (TEND); AR (DTC) -> FLUOROMETHOLONE
NR3C1 (agonist; ChEMBL, GuideToPharmacology, TdgClinicalTrial); AR (DTC); PLA2G4A (TEND) -> FLUOCINONIDE
NR3C1 (agonist; ChEMBL, TTD) -> BETAMETHASONE BENZOATE
NR3C1 (agonist; ChEMBL, TTD); NFE2L2 (DTC) -> DEXAMETHASONE SODIUM PHOSPHATE
NR3C1 (agonist; ChEMBL, TTD); NFE2L2 (DTC); AR (DTC) -> METHYLPREDNISOLONE ACETATE
NR3C1 (agonist; ChEMBL, TTD, TdgClinicalTrial) -> FLUTICASONE FUROATE
